# MP_ABNORMAL_ZYGOMATIC_BONE_MORPHOLOGY

Organism: Mus musculus
Source: MSigDB 2026.2.Mm, Mammalian Phenotype Ontology

any structural anomaly of the quadrilateral bone that forms the prominence of the cheek

Members (47):
Ids Alx1 Dlx5 Six1 Zic3 Pdgfra Brat1 Evc Sik3 Foxi3 Runx2 Ttc28 Scyl1 Ednra Hbs1l Duoxa2 Rspo2 Twist1 Gata3 Tfap2a Tmem107 Nfic Fbxw15 Pax9 Spred1
Gmpr Jarid2 Col2a1 Ltbp3 Colec10 Xrcc5 Dlx6 Fgfr3 Chuk Tnfsf11 Pou3f3 Idua Gja1 Zmpste24 Kat14 Amelx Lrrk1 Hras Dlx2 Eya1 Prrx1 Fbn2

Exact source: MP:0005270
